Organism: Mus musculus
Source: Gene Ontology annotations
Aspect: molecular function
Evidence codes: IBA biological aspect of ancestor; IDA direct assay; IEA electronic annotation; IPI physical interaction; ISO sequence orthology

Genes annotated directly (5):
- Il2 (interleukin 2): enables, IDA (occurs in T cell) PMID:1588041; IDA (occurs in T cell) PMID:7584142; IDA PMID:8262055; IEA; 2 more
- Timm50 (translocase of inner mitochondrial membrane 50): enables, IEA; ISO PMID:15044455
- Gata3 (GATA binding protein 3): enables, IPI with Il2ra (has input Il2ra) PMID:21217760
- Il21 (interleukin 21): enables, IEA; ISO
- Ecm1 (extracellular matrix protein 1): enables, IPI with Il2ra (has input Il2ra) PMID:21217760

GO term: interleukin-2 receptor binding
Binding to an interleukin-2 receptor.
Identifier: GO:0005134
Parent terms: is a cytokine receptor binding; is a growth factor receptor binding
